microRNA set: CDH19
Species: Homo sapiens
Database: miEAA, miRTarBase mature

microRNAs (1):
- hsa-miR-335-5p
